# PD233876

Organism: Homo sapiens
Source: Probes & Drugs

Targets (5):
- MAPT (microtubule associated protein tau): biochemical pActivity 4.75
- TP53 (tumor protein p53): biochemical pActivity 7.9
- GAA (alpha glucosidase): biochemical pActivity 4.4
- FTL (ferritin light chain): biochemical pActivity 4.65
- LMNA (lamin A/C): biochemical pActivity 4.45
